Ochotona collaris: curated Gene Ontology annotations
Source: UniProt-GOA
Evidence codes: ISS sequence or structural similarity

NADH dehydrogenase (ubiquinone) activity (molecular function, GO:0008137)
- MT-ND4L (NADH-ubiquinone oxidoreductase chain 4L): enables, ISS

mitochondrial inner membrane (cellular component, GO:0005743)
- MT-CYB (Cytochrome b): located in, ISS
- MT-ND4L: located in, ISS

respiratory chain complex I (cellular component, GO:0045271)
- MT-ND4L: part of, ISS
